# trans-Golgi network

Organism: Drosophila melanogaster
Source: FlyBase phenotype annotations (phenotypic class, or the anatomical structure affected)

Genes whose perturbation gives this phenotype (1):
- Crag (Calmodulin-binding protein related to a Rab3 GDP/GTP exchange protein): Crag<C> (somatic clone) PMID:23226104
